Transcription factor: Dmrt1 (doublesex and mab-3 related transcription factor 1)
Species: Mus musculus
Database: TFLink, small-scale evidence

Targets (1):
- Sox2 (SRY (sex determining region Y)-box 2): inferred by curator [TRRUST]; PMID 29087512, 24029916
